BCP1 HAEMATOPOIETIC AND LYMPHOID TISSUE
Homo sapiens, Enrichr library Cancer Cell Line Encyclopedia

Set type: genes highly expressed in a cancer cell line relative to other lines
Resource: https://portals.broadinstitute.org/ccle/home

Genes (181):
PAGE4, PCDHGA1, SLCO1B1, ILDR1, GABRG2, IL10, KATNAL2, RAB37, ZFYVE28, SLCO1A2, ZNF653, MDM2, OR51B5, TRIM61, VDR, SCARNA17, DSCR4, IL16, MRPL32, ZNF852, LAMP5, PKHD1, CHD5, SLC25A42, PIK3R5,
COX7B2, STK16, MAGEC1, KCNA3, CAPN6, LOC100506848, ITGA8, DUSP16, CD200R1, PIK3C3, LY9, CD86, LOC100506776, SLAMF7, LRRC39, SLC5A8, TBX20, CASP3, NAA11, EPX, SH3GL2, ZNF45, CD96, SLC4A5, VIPR2,
PRAC1, PROK2, SELPLG, TRPM6, IL12A, DEFB126, MAGEC3, LOC100506314, FAM53B, ZSCAN25, LOC100505478, LOC100507520, GPBAR1, TSC22D4, TSHR, ASZ1, NPFFR2, KLK2, BRDT, HTR2C, SULT1A1, TENT5C, TP73, HBD, ZNF208,
RTBDN, SERPINB9, MAP7D2, CD48, CALCR, UMODL1, ENPP2, IL2RB, GNG7, ADAM22, CSTL1, SAMD3, LOC100507480, ZNF546, ZKSCAN5, LOC100507424, ACTL8, PCDHA3, ETNPPL, TXNDC11, LOC100130700, SLC7A14, LSAMP-AS1, AMER3, EPB41L4A,
LOC100132735, CCDC126, PHKA1-AS1, SOAT2, CIDEB, CCR3, ADAT3, PXT1, OGDH, TRAT1, RUNDC3B, LOC100505839, ZNF394, PIM2, CD38, DPY19L1P1, GPR25, LOC441461, DAZL, IRF4, HPSE2, HYKK, DEF8, NXT2, POPDC1,
PASD1, HESX1, CORO7, PRDM1, IL21R, LOC100506597, TPO, CLIC5, PMVK, DCAF12L2, GPC5, ODAD1, ANKRD26P3, OTOGL, ITM2A, IGKC, NTSR2, ADGRG5, LTA4H, FAM90A1, C1RL-AS1, RAB36, LOC100507600, IKZF3, CTAG2,
DMC1, CNGB3, ATXN7L1, COX7C, TERT, POPDC1-AS1, PLCL1, SULT1A2, LOC100652860, FASTKD4, OCA2, ZNF750, USP51, PSTPIP1, FAM185A, MROH8, CEP128, DCC, TRAF3IP3, LOC401321, MEI1, CLCNKB, SFTA3, S1PR4, CCR5,
PSMA2, ADAMTS20, CARD18, TMUB1, PIN1P1, CSMD1
